Gene set: K48-linked deubiquitinase activity
Species: Homo sapiens
Database: Harmonizome dataset GO Molecular Function Annotations 2025
Link: http://amigo.geneontology.org/amigo/term/GO:1990380
Set type: molecular function
Association: gene-molecular function associations from curated gene annotations
Measurement: association by literature curation

Genes (18):
- USP13 (ubiquitin specific peptidase 13)
- USP36 (ubiquitin specific peptidase 36)
- MINDY4B (MINDY family member 4B)
- USP9X (ubiquitin specific peptidase 9 X-linked)
- USP15 (ubiquitin specific peptidase 15)
- USP27X (ubiquitin specific peptidase 27 X-linked)
- MINDY2 (MINDY lysine 48 deubiquitinase 2)
- MINDY3 (MINDY lysine 48 deubiquitinase 3)
- USP7 (ubiquitin specific peptidase 7)
- MINDY1 (MINDY lysine 48 deubiquitinase 1)
- OTUD5 (OTU deubiquitinase 5)
- OTUD7B (OTU deubiquitinase 7B)
- ATXN3 (ataxin 3)
- YOD1 (YOD1 deubiquitinase)
- USP26 (ubiquitin specific peptidase 26)
- DESI2 (desumoylating isopeptidase 2)
- USP8 (ubiquitin specific peptidase 8)
- MINDY4 (MINDY lysine 48 deubiquitinase 4)
